Phenotype: Hypoplastic inferior ilia
Species: Homo sapiens
Database: Human Phenotype Ontology gene annotations
Identifier: HP:0008821
Parent terms: is a Hypoplastic ilia

Genes with this phenotype in their diseases (4):
- PCYT1A (phosphate cytidylyltransferase 1A, choline): spondylometaphyseal dysplasia-cone-rod dystrophy syndrome (OMIM:608940)
- RUNX2 (RUNX family transcription factor 2): Cleidocranial dysplasia (ORPHA:1452, very frequent)
- SOX9 (SRY-box transcription factor 9): Campomelic dysplasia (ORPHA:140, very frequent)
- MAN2B1 (mannosidase alpha class 2B member 1): Alpha-mannosidosis, infantile form (ORPHA:309282, occasional)
